Disease: Neoplasm of small intestine
Species: Homo sapiens
Database: DisGeNET, all sources
UMLS: C0345832
Class: Neoplastic Process

Score 0.3 or more (1):
SMAD4

Score 0.1 to 0.3 (8):
KIT, LMNA, PDGFRA, SDHA, SDHB, SDHC, STK11, WRN
